Relations of Homo sapiens TWIST2 in curated interaction databases, through Pathway Commons

TWIST2 interacts with A2M (IntAct) [PMID 32814053]; ATXN1 (IntAct) [PMID 32814053]; ATXN10 (IntAct) [PMID 32814053]; CCM2 (IntAct/BioGRID) [PMID 25814554]; CRK (IntAct/BioGRID) [PMID 25814554]; CUL4B (BioGRID) [PMID 34026424]; DCTN1 (IntAct) [PMID 32814053]; EHMT2 (BioGRID) [PMID 33961781]; ETS2 (IntAct/BioGRID) [PMID 18598946]; FERD3L (BioGRID) [PMID 32296183]; GLIS2 (IntAct/BioGRID) [PMID 32296183]; HTT (IntAct) [PMID 32814053]; MEF2C (BioGRID/HPRD) [PMID 11809751]; NACC2 (BioGRID) [PMID 33961781]; PLCG2 (IntAct/BioGRID) [PMID 25814554]; SNCA (IntAct) [PMID 32814053]; SREBF1 (BioGRID/HPRD) [PMID 14654692]; TCF12 (IntAct/BioGRID) [PMID 21516116, 25416956, 32296183, 33961781]; TCF3 (IntAct/BioGRID) [PMID 32296183, 33961781]; TCF4 (IntAct/BioGRID) [PMID 25416956, 28514442, 33961781]; TP53 (IntAct) [PMID 22975381]; TWIST1 (BioGRID) [PMID 20714342]; ZBTB20 (BioGRID) [PMID 33961781].